# RoP motor neuron

Organism: Danio rerio
Source: ZFIN single-gene phenotypes, by affected structure or process
Aspect: zebrafish anatomy

A primary motoneuron that is part of the spinal cord.  The axon of the CaP motoneuron on emerging from the ventral root.  At the horizontal septum, however, the RoP axon turns laterally to extend within the horizontal septum to the lateral surface of the muscle.

Genes whose perturbation gives this phenotype (8):
- gan (gigaxonin): (axon absent) AB + MO1-gan ZDB-PUB-190911-9; (decreased distribution) AB + MO1-gan ZDB-PUB-190911-9; (decreased amount) AB + MO1-gan ZDB-PUB-190911-9
- lamc3 (laminin subunit gamma 3): (decreased amount) mi2001Tg + MO1-lamc3 + MO4-tp53 ZDB-PUB-180209-2
- mfn2 (mitofusin 2): (decreased length) ml2Tg + MO1-mfn2 ZDB-PUB-101027-4; (immature) ml2Tg + MO1-mfn2 ZDB-PUB-101027-4
- plod3 (procollagen-lysine, 2-oxoglutarate 5-dioxygenase 3): (axon mislocalised) plod3<tv205a/tv205a> ZDB-PUB-990830-6
- plxna3 (plexin A3): (axon increased branchiness) plxna3<p55emcf/p55emcf> ZDB-PUB-070820-11; (axon mislocalised) plxna3<p55emcf/p55emcf> ZDB-PUB-070820-11
- rnf213a (ring finger protein 213a): (axon extension involved in axon guidance decreased process quality) nkgSA2AzGFF598AGt; nkuasrfp1aTg + MO2-rnf213a ZDB-PUB-151105-6; (axon extension involved in axon guidance decreased process quality) WT + MO2-rnf213a ZDB-PUB-151105-6
- thsd7aa (thrombospondin, type I, domain containing 7Aa): (axon development decreased occurrence) s843Tg; vu504Tg + MO1-thsd7aa + MO2-thsd7aa ZDB-PUB-160804-9; (axon absent) s843Tg; vu504Tg + MO1-thsd7aa + MO2-thsd7aa ZDB-PUB-160804-9; (axon morphology) s843Tg; vu504Tg + MO1-thsd7aa + MO2-thsd7aa ZDB-PUB-160804-9
- tot: (axon mislocalised) tot<p5THBD/p5THBD> ZDB-PUB-130201-23; (axon collateral mislocalised) tot<p5THBD/p5THBD> ZDB-PUB-130201-23

Identifier: ZFA:0005180
Synonyms: rostral primary motoneuron
Parent terms: is a primary motor neuron
